Organism: Rattus norvegicus
Source: Gene Ontology annotations
Aspect: molecular function
Evidence codes: EXP inferred from experiment; IBA biological aspect of ancestor; IDA direct assay; IEA electronic annotation; IMP mutant phenotype; ISO sequence orthology; ISS sequence or structural similarity; TAS traceable author statement

Genes annotated directly (20):
- Mmp13 (matrix metallopeptidase 13): enables, IDA PMID:17941091; IDA PMID:8910479; IEA; IBA; 1 more
- Mmel1 (membrane metallo-endopeptidase-like 1): enables, IDA PMID:11964170; IEA; IBA
- Mme (membrane metallo-endopeptidase): enables, EXP PMID:2703483; IEA; ISS; IBA; 1 more
- Pappa (pappalysin 1): enables, ISO
- Ide (insulin degrading enzyme): enables, EXP PMID:10684867; EXP PMID:1445854; EXP PMID:14527953; IDA PMID:15494400; 8 more
- Mmp9 (matrix metallopeptidase 9): enables, TAS PMID:12488238; IEA; ISS; IBA; 1 more
- Ecel1 (endothelin converting enzyme-like 1): enables, TAS PMID:12417666; IEA; IBA; ISO
- Ace (angiotensin I converting enzyme): enables, ISS; ISO
- Pappa2 (pappalysin 2): enables, IBA; ISO
- Thop1 (thimet oligopeptidase 1): enables, TAS PMID:11177571; IEA; IBA; ISO
- Adam10 (ADAM metallopeptidase domain 10): enables, IDA PMID:10423016; IEA; IBA; ISO
- Pmpca (peptidase, mitochondrial processing subunit alpha): contributes to, ISO | enables, IEA
- Oma1 (OMA1 zinc metallopeptidase): enables, IDA (has input Opa1; part of mitochondrion organization) PMID:33200421; IEA; ISS; IBA; 1 more
- Pitrm1 (pitrilysin metallopeptidase 1): enables, IBA; IEA; ISO
- Pmpcb (peptidase, mitochondrial processing subunit beta): contributes to, ISO | enables, IDA PMID:10942759; IDA PMID:12433926; IDA PMID:22354088; IEA; 2 more
- Nln (neurolysin): enables, IDA PMID:7836437; IEA; IBA
- Spg7 (SPG7 matrix AAA peptidase subunit, paraplegin): enables, IEA; ISS; IBA
- Mep1b (meprin A subunit beta): enables, IDA PMID:12437103; IEA; IBA
- Adam15 (ADAM metallopeptidase domain 15): enables, TAS PMID:11102971; IEA; IBA
- Mmp3 (matrix metallopeptidase 3): enables, EXP PMID:1963430; EXP PMID:1988438; EXP PMID:2841336; IEA; 2 more

Genes annotated directly: enables, IEA; ISO (7):
- Adam9 (ADAM metallopeptidase domain 9)
- Ece2 (endothelin-converting enzyme 2)
- Mbtps2 (membrane-bound transcription factor peptidase, site 2)
- Mmp1 (matrix metallopeptidase 1)
- Mmp19 (matrix metallopeptidase 19)
- Trabd2b (TraB domain containing 2B)
- Yme1l1 (YME1-like 1 ATPase)

Genes annotated directly: enables, IEA; IBA; ISO (16):
Adam19 Adamts12 Adamts13 Adamts20 Adamts4 Adamts5 Adamts7 Adamts9 Afg3l2 Bmp1 Ece1 Kel Mmp12 Mmp16 Mmp20 Zmpste24

Genes annotated directly: enables, IEA (15):
Adam11, Adam18, Adam23, Adam28, Adam3, Adam33, Adam4, Adam6, Adamts17, Atp23, Cirop, Lmln, Potec, Uqcrc2, Ybey

Genes annotated directly: enables, IEA; IBA (48):
- Adam12 (ADAM metallopeptidase domain 12)
- Adam1a (ADAM metallopeptidase domain 1a)
- Adam1b (a disintegrin and metallopeptidase domain 1b)
- Adam2 (ADAM metallopeptidase domain 2)
- Adam21 (ADAM metallopeptidase domain 21)
- Adam22 (ADAM metallopeptidase domain 22)
- Adam24 (ADAM metallopeptidase domain 24)
- Adam25 (ADAM metallopeptidase domain 25)
- Adam26a (a disintegrin and metallopeptidase domain 26A)
- Adam29 (ADAM metallopeptidase domain 29)
- Adam30 (ADAM metallopeptidase domain 30)
- Adam32 (ADAM metallopeptidase domain 32)
- Adam34 (a disintegrin and metallopeptidase domain 34)
- Adam34l (a disintegrin and metalloprotease domain 34-like)
- Adam5 (ADAM metallopeptidase domain 5)
- Adam7 (ADAM metallopeptidase domain 7)
- Adam8 (ADAM metallopeptidase domain 8)
- Adamdec1 (ADAM-like, decysin 1)
- Adamts10 (ADAM metallopeptidase with thrombospondin type 1 motif, 10)
- Adamts14 (ADAM metallopeptidase with thrombospondin type 1 motif, 14)
- Adamts15 (ADAM metallopeptidase with thrombospondin type 1 motif, 15)
- Adamts16 (ADAM metallopeptidase with thrombospondin type 1 motif, 16)
- Adamts18 (ADAM metallopeptidase with thrombospondin type 1 motif, 18)
- Adamts19 (ADAM metallopeptidase with thrombospondin type 1 motif, 19)
- Adamts2 (ADAM metallopeptidase with thrombospondin type 1 motif, 2)
- Adamts3 (ADAM metallopeptidase with thrombospondin type 1, motif 3)
- Adamts6 (ADAM metallopeptidase with thrombospondin type 1 motif, 6)
- Adamts8 (ADAM metallopeptidase with thrombospondin type 1 motif, 8)
- Afg3l1 (AFG3 (ATPase family gene 3)-like 1)
- Astl
- Mep1a (meprin A subunit alpha)
- Mipep (mitochondrial intermediate peptidase)
- Mmp10 (matrix metallopeptidase 10)
- Mmp11 (matrix metallopeptidase 11)
- Mmp15 (matrix metallopeptidase 15)
- Mmp17 (matrix metallopeptidase 17)
- Mmp1b (matrix metallopeptidase 1b (interstitial collagenase))
- Mmp21 (matrix metallopeptidase 21)
- Mmp25 (matrix metallopeptidase 25)
- Mmp27 (matrix metallopeptidase 27)
- Mmp28 (matrix metallopeptidase 28)
- Mmp7 (matrix metallopeptidase 7)
- Mmp8 (matrix metallopeptidase 8)
- Nrdc (nardilysin convertase)
- Phex (phosphate regulating endopeptidase X-linked)
- Rce1 (Ras converting CAAX endopeptidase 1)
- Tll1 (tolloid-like 1)
- Tll2 (tolloid-like 2)

Genes annotated directly: enables, IEA; ISS; IBA; ISO (7):
Adam17 Adamts1 Mmp14 Mmp2 Mmp23 Mmp24 Sprtn

Shown not to apply (1):
- Adamtsl2 (ADAMTS-like 2): enables, IBA

GO term: metalloendopeptidase activity
Catalysis of the hydrolysis of internal, alpha-peptide bonds in a polypeptide chain by a mechanism in which water acts as a nucleophile, one or two metal ions hold the water molecule in place, and charged amino acid side chains are ligands for the metal ions.
Identifier: GO:0004222
Parent terms: is a endopeptidase activity; is a metallopeptidase activity
